# Myf6 (myogenic factor 6)

Organism: Mus musculus
Source: DoRothEA, low-confidence levels D and E
Confidence scale: A (highest, curated) to E (lowest, predicted from motifs or co-expression)

Confidence E, positive mode of regulation (704):
3425401B19Rik, 4930563E22Rik, Abca9, Abcc1, Abr, Abra, Acacb, Acly, Acta1, Actn2, Actn3, Adam33, Adamts10, Adamtsl1, Adap1, Adarb2, Adat3, Add1, Adi1, Adora2a, Adra2c, Ahctf1, Alox12b, Alpk2, Ampd1,
Amz1, Angpt4, Ankrd1, Ankrd13a, Ankrd2, Ankrd9, Ano3, Ano9, Antkmt, Apc2, Apln, Apobec2, Arhgap11a, Arhgap45, Arhgap6, Arhgdig, Arhgef10, Arhgef16, Arid1b, Arpp21, Arsg, Art3, Asb10, Asb11, Asb15,
Asb5, Ate1, Atf3, Atl2, Atp11b, Atp2a1, Atp6v0a1, Atp6v0c, Atp8b3, Atp8b4, Axin1, B4galnt3, Baiap3, BC053393, BC055324, Bcap29, Bcl2l13, Bdp1, Best3, Bhlhe40, Bicdl2, Brd9, Brsk2, Btbd2, C1qtnf1,
C2cd4c, Ca3, Cacna1h, Cacna1s, Cacna2d4, Cacng1, Cacng6, Cactin, Calm4, Calm5, Camk2a, Capn10, Capn15, Cars1, Casp14, Casq1, Cav3, Cavin4, Cbarp, Cbfa2t2, Ccdc127, Ccdc154, Ccdc77, Ccnl1, Ccnl2,
Cd151, Cdc25b, Cdh15, Cdhr5, Cdk11b, Cdon, Cdx2, Cep104, Cfap126, Cfap61, Cfap74, Cfd, Chmp4b, Chrna1, Chrnd, Chst12, Cimap1d, Ckm, Cldn18, Cmtr2, Cmya5, Cntn4, Cntn6, Colec11, Cox6a2,
Cracr2a, Cracr2b, Csmd1, Csnk1g2, Csrp3, Ctbp1, Ctnna3, Ctnnd2, Ctns, Ctps1, Cul4a, Cul5, Cyp2w1, Dcaf5, Ddit4l, Ddn, Ddx11, Ddx31, Decr2, Derl3, Des, Dgcr6, Dgkd, Dhrs7c, Dicer1,
Dip2c, Dipk1a, Dixdc1, Dlgap1, Dmrt1, Dnaaf10, Dnaaf5, Dnaaf9, Dnah2, Dnaja4, Dnase1l2, Dnhd1, Dock7, Donson, Dot1l, Dph1, Drap1, Dsc1, Dsg1a, Dsg1b, Dsg1c, Dtna, Dusp13, Dusp26, Ece2,
Edem2, Eef1a2, Efna2, Eif3b, Elane, Elfn1, Emc7, Eme2, Eno3, Epgn, Eps8l2, Erc1, Exoc2, Faah, Fabp3, Fam110a, Fam193a, Fam20c, Fam227a, Fam89b, Fbp2, Fbxl14, Fbxl16, Fbxo16, Fbxo25,
Fbxw7, Fdx2, Fgfr3, Flg2, Flnc, Flywch1, Fndc10, Foxo3, Frem1, Frmpd3, Fstl3, Fzr1, Gabrd, Gak, Galnt17, Gamt, Gas1, Gbe1, Gemin4, Gfy, Glrx, Gmds, Gng13, Gnptg, Gpc1,
Gpr119, Gramd1b, Grin3a, Gtpbp4, Gtpbp6, H2-Eb2, H3c10, Haghl, Haus3, Havcr1, Hba-x, Hcn2, Heatr3, Hectd1, Hes5, Hhatl, Hipk3, Hjv, Hmgcr, Hnrnph1, Hnrnpll, Hoxc10, Hpd, Hspb3, Hus1b,
Idi1, Idi2, Ifitm1, Ifitm2, Ifitm3, Ifitm5, Ifitm6, Ifitm7, Ift38, Igf2, Igfn1, Il10, Il36rn, Inhbc, Ints1, Intu, Ip6k3, Iqsec3, Irf4, Irf7, Irx1, Irx2, Irx4, Isx, Itfg2,
Itpr1, Itsn1, Jade2, Jmjd8, Jmy, Jsrp1, Kank1, Kcna7, Kcnn3, Kcns2, Kcnt2, Kctd8, Kdm2a, Kdm5a, Khdc1a, Khdc1b, Khdc1c, Kiss1r, Klhl13, Klhl38, Klhl40, Klhl41, Klrk1, Kmo, Kplce,
Kprp, Kremen2, Krt1, Krt2, Krt25, Krt32, Krt39, Krt5, Krt77, Krt80, Krtap11-1, Krtap14, Krtap3-1, Krtap8-1, Krtdap, Laptm5, Lemd1, Lfng, Lhx2, Lima1, Lingo4, Lmf1, Lmod2, Lmod3, Lrpap1,
Lrrc14b, Lrrc2, Lrrc38, Lrrc47, Lrrc49, Lrrc7, Lrrc74b, Lrrtm3, Lrtm1, Lsp1, Lta4h, Luc7l, Ly86, Lyrm2, Lyzl1, Mad1l1, Maea, Magi2, Mapk8ip3, Mast2, Mb, Mbd3, Mcc, Mdm2, Med16,
Megf10, Mettl4, Mib2, Mknk2, Mlip, Mmp23, Mmp25, Mms19, Mob2, Morn1, Mrln, Mrpl20, Mrpl23, Mrps34, Mtmr10, Muc1, Muc5b, Mxra8, Myadml2, Mybpc1, Mybpc2, Mybph, Myh1, Myh6, Myh7,
Myl1, Myl2, Myl3, Mylk2, Mylpf, Myo18b, Myod1, Myog, Myom3, Myot, Myoz1, Myoz2, Mypn, Myt1l, Naa60, Nadk, Nav3, Ncam1, Ncapg2, Ncln, Ncmap, Neb, Nelfa, Nelfe, Nexn,
Nfic, Nfrkb, Nfyc, Nherf2, Nhlrc4, Nkx2-1, Nkx2-5, Nlgn3, Nme3, Nme4, Nmrk2, Noc2l, Nolc1, Nop56, Nphs2, Npw, Nqo2, Nrap, Nrl, Nrsn2, Nsd2, Nthl1, Ntm, Nxn, Opalin,
Or5p57, Or5p80, Or7g17, Or7g25, Or7g31, Or7g34, Or9a2, Or9q2, Orc3, Osbpl5, Ovca2, P2rx5, P2rx6, Pabpn1l, Pacc1, Palm, Pank4, Paqr5, Pax4, Pde4c, Pdgfc, Pdia2, Pdyn, Perm1, Pfkp,
Pgghg, Pglyrp3, Pidd1, Pigq, Pigt, Pkd1, Pkdcc, Pkm, Pkp1, Pkp3, Plch2, Plekha1, Plekhn1, Plxna2, Pmp22, Pno1, Pogz, Poln, Pomc, Popdc3, Ppargc1b, Ppp1r1a, Ppp1r27, Ppp1r3a, Ppp4c,
Ppt1, Prdm2, Prkag3, Prkar1a, Prkar1b, Prkcz, Prl, Prss33, Prss53, Psapl1, Psme4, Psmf1, Ptgs1, Ptpra, Pygm, Rassf7, Rbbp7, Rbfox1, Rcan3, Reep6, Rer1, Rev3l, Rex1bd, Rexo1, Rgs12,
Rhoh, Rhot2, Rnf186, Rnf223, Rnf4, Rnh1, Rpe65, Rpgrip1, Rpl3l, Rps6kc1, Rrp1b, Rsad1, Rspo1, Rspo4, Ryr1, S100a13, S1pr2, S1pr4, Samd11, Sash1, Sbno2, Sbsn, Scamp4, Scn4a, Scube2,
Sdha, Semg1, Sephs1, Serpina12, Serpinb7, Serpinb9, Serpinb9b, Serpinb9c, Serpinb9d, Serpinb9e, Serpinb9f, Serpinb9g, Serpinb9h, Sesn3, Sgcg, Sh2d3c, Sh3bp2, Shcbp1, Siglec1, Simc1, Sirt3, Slbp, Slc10a5, Slc25a22, Slc26a1,
Slc26a6, Slc2a5, Slc35e2, Slc36a2, Slc38a4, Slc43a2, Slc49a3, Slc4a11, Slc51b, Slc6a12, Slc6a13, Slc7a7, Slc9a3, Slc9b1, Slco1b2, Slf2, Slfn14, Slx4, Smad1, Smarcc1, Smc6, Smpd3, Smpx, Smyd1, Snca,
Snph, Sorbs1, Spag17, Spata3, Spon2, Sppl2b, Sprr4, Srl, Srr, Srrm2, Ssu2, Stac3, Stub1, Stx17, Stx3, Sun1, Supt20, Svs3a, Svs3b, Synpo2, Synpo2l, Sypl2, Syt8, Tacc3, Taf12,
Tagln3, Taldo1, Tas1r3, Tbc1d24, Tbc1d2b, Tcap, Tcf3, Tcp11l1, Tecrl, Tert, Tg, Tgm3, Th, Thnsl2, Tiam2, Timd2, Tjp1, Tle5, Tmem120b, Tmem129, Tmem184a, Tmem239, Tmem278, Tmem51, Tmem52,
Tmem74b, Tmem80, Tmprss3, Tnfrsf18, Tnip2, Tnip3, Tnnc1, Tnnc2, Tnni1, Tnni2, Tnnt1, Tnnt3, Tnpo1, Tpgs1, Tppp, Trap1, Trdn, Trim54, Trim55, Trim63, Trmt112, Trmt9b, Trnt1, Trp53, Trp53rka,
Trp53rkb, Trpc4ap, Trpv1, Trpv3, Tsc2, Tspan32, Tspan4, Tspan8, Ttc7b, Ttll10, Ttll7, Ttn, Ttyh3, Tubb2a, Tyrp1, Ube2j2, Unc45b, Uncx, Unkl, Urm1, Usp14, Usp40, Usp54, Uvssa, Vcan,
Vgll2, Vps16, Wbp4, Wdr37, Wdr81, Wdr90, Wfdc5, Wfikkn1, Wnt5b, Wrnip1, Xirp1, Xirp2, Zc3h13, Zfand2a, Zfp13, Zfp174, Zfp263, Zfp395, Zfp407, Zfp597, Zfp598, Zfp65, Zfp78, Zfx, Zic1,
Znrf1, Zp1, Zscan10, Zyg11b
